Organism: Homo sapiens
Source: Harmonizome dataset NURSA Protein Complexes
Set type: protein complex
Association: protein-protein complex associations by identification of protein in complex recovered using IP-MS
Measurement: protein complex by immuno-precipitation followed by mass spectrometry

Genes (187):
ACTC1, ACTG1, ALYREF, ANLN, AP2B1, APC, APEH, ARHGEF2, BLM, C4B, C9orf50, CAPZA1, CAPZA2, CAPZB, CCAR2, CCP110, CDC5L, CDK9, CHD6, CHD8, CLASP1, CNOT1, COIL, COX4I1, DCD,
DDIT4, DDX17, DDX23, DDX3Y, DDX46, DDX5, DDX50, DDX52, DHX15, DOHH, DSP, ECT2, EEF1A1, EEF1A2, EEF1G, EFTUD2, EIF4A2, EIF4A3, ELOA, EPS15L1, ERCC6L, ERMN, EWSR1, FAM9C, FIP1L1,
FKBP15, FLNA, FNBP4, GEN1, GTF2H4, GTF2I, GTF3C2, GTSE1, HDAC1, HLTF, HMGB1P10, HNRNPA1, HNRNPA2B1, HNRNPA3, HNRNPK, HNRNPR, HNRNPU, HRNR, HSP90AA1, HSPA1B, HSPA2, HSPA5, HSPA6, HSPA8, HSPD1,
KHDRBS1, KIF14, KIF16B, KIF23, KIF2C, KIFC1, LOC100134445, LOC728026, LUC7L, LUC7L2, MAD1L1, MATR3, MKI67, MKNK2, MORC2, MSH6, NDRG1, NOLC1, NONO, NOP56, NOP9, NPM1, NUCLEOLIN, NUDT21, NUMA1,
PARP1, PCBP1, PCBP2, PHF8, PIBF1, PIK3C3, PLEKHG3, PNO1, POLDIP3, POLR1A, POLR1E, POLR1G, PPP1R10, PPP2R3B, PRC1, PRKDC, PRPF40A, PRPF6, PRPF8, PSPC1, PTBP1, PTMA, PTMS, RAB11A, RAB33B,
RACGAP1, RAVER1, RBBP4, RBM15, RBM25, RBM39, RFC1, RFC2, RFC3, RFC4, RFC5, RIF1, RPRD2, RPS27A, RPS8, RUVBL1, RUVBL2, SAMD4B, SCAF8, SF3B1, SFPQ, SNRNP200, SNRNP40, SRRM2, SYMPK,
TAF10, TAF15, TAF5L, TARDBP, TBL3, TCOF1, TERF2IP, TOP1, TOP2A, TOP2B, TRIP13, TTN, TUBA1B, TUBA1C, TUBA3E, TUBA4A, TUBB, TUBB2A, TUBB4B, TUBB6, U2AF1, U2SURP, UBA52, UBQLN1, UBR5,
UBTF, VIM, VPS33A, WASHC1, WASHC2A, WASHC2C, WASHC3, WASHC4, WASHC5, WDR36, XPO1, YWHAZ

Set: CBC194 (ERCC6L)
